ZNF513 (zinc finger protein 513)
Homo sapiens, ChEA3 tissue library, lymphatic

Content: genes co-expressed with the factor in samples of this tissue

Co-expressed genes (300):
ZNF692, POLRMT, INO80E, DUS1L, DDX51, ULK3, CC2D1A, IFFO1, PTOV1, LMF2, RUSF1, TAFAZZIN, LZTR1, HDAC10, CCDC61, MAP3K10, SHARPIN, SNRNP70, KLHL17, ATAD3B, SCNN1D, PPP1R12C, FHIP2B, ZNF517, LRSAM1,
NPEPL1, ZBTB48, FBXL6, KAT2A, ANAPC2, IRF3, ATP13A1, RHOT2, XAB2, TLE5, TAF1C, TMEM175, HAGHL, DCAF15, TRMT1, ZFTRAF1, MAPK8IP3, PILRB, FASTK, ZNF76, CLASRP, KIFC2, GIGYF1, SNAPC4, MAN1B1,
CPSF4, TIMM44, INTS11, PRR22, TYSND1, ACADVL, GMEB2, CCDC78, TRAPPC14, AP5Z1, PPP6R2, TMEM129, ENTR1, RNF31, CSNK1G2, IDUA, LEMD2, AKAP8L, DUS3L, GLI4, SRRT, ZNF653, DHX34, SYMPK, FBRSL1,
PCED1A, CLK2, TMEM259, B4GALT7, RNPEPL1, DNAJC4, RFNG, PELP1, DAZAP1, SELENOO, ZNF276, YJU2B, SH3GL1P3, D2HGDH, BAP1, TUT1, SPOUT1, CCDC159, CTBP1, ARFGAP1, EML3, WASH2P, SMYD5, RANBP3, TRIM11,
E4F1, DPH7, PITPNM1, ENGASE, DLST, LLGL2, FAM50A, CDK5RAP3, KMT2B, NISCH, CTDSP1, TELO2, SPG7, ZFYVE27, ACBD4, NFKB2, SH2B1, ZNF444, CCNL2, RAB11FIP3, SLC2A4RG, LRP5L, TUBGCP6, PABPN1, STX4,
IL11RA, NOXA1, UBE2J2, PPAN, SLC25A28, NELFB, UBXN6, MAP2K2, FIZ1, FKBP8, TCF25, CDK10, PLA2G4B, ZNF598, SIN3B, DPP7, CPSF1, QTRT1, SCRIB, MOGS, TMEM86B, RP11-231C14.4, RANBP10, MFSD12, HEXD,
SLC38A10, TRMT2A, FLYWCH1, FO538757.1, CCDC154, KRI1, INPPL1, TSC2, CCDC9, MIB2, TSNARE1, KLHDC4, PYCR2, PEX6, MBD6, BTBD2, GRIPAP1, PHRF1, ABHD16B, ZNF707, NPIPA1, VARS2, FAM156B, WASH6P, PPIL2,
ZDHHC7, TMUB1, COG4, LRCH4, WASH7P, NOC4L, NCLN, ZMIZ2, APBB3, ENTPD6, MINK1, UCN, GHDC, UPK3BL1, HMG20B, CDK11A, MEN1, INO80B, PPP6R1, PRR14, DHX38, IGSF8, CAPN10, ADAMTSL5, AGER,
PABPC1L, ZGLP1, MIR1199, CYBA, AKAP17A, FAM229A, MYPOP, GTPBP6, MAP3K11, PSD, POLM, SH3GLB2, VPS9D1, FCSK, IPO13, FZR1, RASGRP2, CEP164, PCSK4, NSUN5P2, RNF220, CAPN15, CCDC124, GNB2, NOP2,
CIAO3, ARRDC2, LRWD1, PMM1, PIGQ, MAN2C1, TSC22D4, SUGP1, ANKZF1, ABCB8, EME2, CALML6, UBALD1, SIRT3, ARHGEF1, ARRDC1, AUP1, TJAP1, CENPT, SIRT7, PARP10, NAT9, TBC1D9B, REXO1, TBC1D17,
GPX4, HDAC6, AMDHD2, DDX56, DNM2, MIGA2, C11orf68, ZNF251, COASY, SLC35H1, MAPKAPK2, PAN2, NDUFV1, SGSM3, SAT2, STX10, RXRB, RNPEP, ECSIT, PRKCSH, EVI5L, FAM193B, CHKB, INPP5E, CLCN7,
BICRA, CAPS, ATG4B, SCO2, MT-CO1, LRRC45, ADCK5, CDC16, TBC1D10B, TMEM161A, RTEL1-TNFRSF6B, DXO, ALDH16A1, PNKP, GDI1, GSTK1, TOM1, POFUT2, AC004985.12, FAAP20, LCAT, RSAD1, PEX14, RECQL5, EPN1
